# regulation of low-density lipoprotein particle clearance

Organism: Homo sapiens
Source: Gene Ontology annotations
Aspect: biological process
Evidence codes: IDA direct assay; ISS sequence or structural similarity; NAS non-traceable author statement

Any process that modulates the rate, frequency or extent of low-density lipoprotein particle clearance. Low-density lipoprotein particle clearance is the process in which a low-density lipoprotein particle is removed from the blood via receptor-mediated endocytosis and its constituent parts degraded.

Genes annotated directly (3):
- CNPY2 (canopy FGF signaling regulator 2): acts upstream of, ISS PMID:22378787
- FGF21 (fibroblast growth factor 21): acts upstream of, NAS PMID:22378787
- NR1H4 (nuclear receptor subfamily 1 group H member 4): involved in, IDA PMID:12660231

Further genes annotated to more specific terms (21):
ABCC8 ANXA2 APOC3 CSK HNRNPK IL19 ITGAV ITGB3 KHSRP LDLR LDLRAP1 MIR133A1 MIR148A MIR17 MIR185 MIR199A1 MIR27A MIR27B MYLIP PCSK9 TREM2

Identifier: GO:0010988
Parent terms: is a regulation of lipoprotein particle clearance
Regulates: regulates low-density lipoprotein particle clearance
Child terms with annotated genes: negative regulation of low-density lipoprotein particle clearance (17); positive regulation of low-density lipoprotein particle clearance (4)
